Organism: Caenorhabditis elegans
Source: WormBase anatomy annotations

Genes expressed here (5):
- elt-6 (Transcription factor elt-6): WBPaper00040986; WBPaper00004833
- egl-18 (Putative transcription factor egl-18): WBPaper00004833
- hcp-3 (Histone H3-like centromeric protein hcp-3): uncertain, WBPaper00005281
- hlh-2 (Helix-loop-helix protein hlh-2): WBPaper00002826
- nhr-2 (Nuclear hormone receptor family member nhr-2): uncertain, WBPaper00002779

Genes expressed here: WBPaper00040986 (22):
sup-37 C25D7.10 sma-9 lin-32 myrf-2 ref-1 nhr-171 rbm-26 moe-3 lin-26 glp-1 R144.3 sdz-28 die-1 ceh-21 ceh-43 ceh-41 saeg-2 nfyb-1 pbrm-1 egl-27 T22C8.3

Structure: ABarpapaa
embryonic cell
Identifier: WBbt:0006385
Parent terms: is a embryonic cell
